# ZNF184 (zinc finger protein 184)

Organism: Homo sapiens
Source: ChEA3, Enrichr query co-occurrence library
Content: the 300 genes that most often appear with the factor in gene lists submitted for enrichment analysis

Co-occurring genes (299):
EGR1, NCOA3, DDIT4, PXDN, BHLHE40, HOOK2, FOS, CHD6, SOX4, GNPDA1, CTDSP2, GADD45B, BCL6, DUSP5, HHAT, AURKB, POLR1B, KLF10, SERPINB8, DUSP6, LRIG1, SMIM29, ENC1, NR4A2, PKN1,
ARID5B, HOOK1, JUN, MKI67, OSER1, ZNF608, CELSR1, ARRDC3, GATD3, COLEC11, SLC7A5, FEM1C, ID3, ID2, ZFP36L1, BCL11A, RGS2, CITED2, KLF6, ATF3, ZFP36L2, DPYSL2, HECA, ZFHX3, SRCAP,
HSPH1, NREP, CHD9, MYC, VSIG2, CDK6, PIK3R1, THBS1, PRNP, NEURL1, ERRFI1, ATP2B4, USP1, PRDM1, DUSP12, EFNA2, CXCR4, ASPM, FOSB, SGK1, SLC38A2, IRF2BPL, CDKN1A, ECT2, TXNIP,
WEE1, BTG2, OXR1, KIF11, PITRM1, ITM2C, DHX15, TRIB1, LMNB1, SMC2, KLF4, DHX8, KDM6B, MTF2, MLF2, MCM2, FOSL2, MKNK2, NR3C1, STMN1, FZD9, PLK2, ID1, CADPS2, PMAIP1,
TRAF3, DST, DUSP4, MEF2C, PIGU, SLC7A11, CDC7, MEX3B, PCDHB16, INSIG1, CDC6, KPNA2, IER3, STAT1, SPRED2, EGR3, ZNF518A, SPRY1, CLIC4, IRF2BP2, BCOR, MDM4, IER5, ZNF292, EFNB2,
MYB, FOXC1, CENPF, NFIA, B3GNT2, HMGB2, TRIB2, AHNAK, MRTFA, CISD2, MARCKSL1, BIRC3, WSB1, EPHA4, PIK3R3, ADM, PHLDA1, NFIL3, HSPB1, NEDD9, LCOR, ZNF92, SLC39A10, CCNG2, MAFB,
MARCKS, H1-2, TINAGL1, FANCA, ARL4C, SATB2, PPP1R15B, EPRS1, PRKCSH, TIA1, SGO2, HNRNPU, SSBP2, SACS, ZNF322P1, DUSP10, MECOM, NR2F2, PGAP3, TOGARAM1, HMGCS1, PLPPR3, FOXO3, MSH6, MIS18BP1,
POLR1G, DLEC1, TOP2B, KLHL24, SATB1, SPRY2, PDPK1, CKS2, SOCS3, CENPE, TMPO, CD83, ARHGAP12, INSIG2, ZFP36, IRS2, ETS1, SIRT1, FBXO5, ETAA1, UBC, TOPBP1, HSF2, IRF1, TOB1,
MEIS2, SLC2A3, PRSS16, TBL1XR1, KIF14, PLPP6, FAT1, GTPBP4, JARID2, CHD7, CDK1, KAT6B, DLGAP5, NDC80, BTN3A2, DDR2, CBLB, GDF15, CXCL10, SMC3, H2BC5, CREB1, LMO4, AKAP12, TRIM27,
JUNB, NAPEPLD, CKAP2, REV3L, BCL11B, LONP1, RGS16, ADNP, TENT5A, DEK, ZBTB10, CCN1, PNISR, KDM3A, GADD45A, CCND2, ZNF260, SOCS2, BTG1, PSAT1, ZNF91, EFNA1, DNAJB4, CCNE2, RHOB,
PFKFB3, BCL2L11, PSIP1, CDKN1B, MAT2A, MAP3K1, AZIN1, ZNF227, NEK7, RND3, HLTF, BACH2, NR4A3, EFCAB7, G2E3, PBK, TSC22D1, FHL2, VIM, TPX2, MCL1, NFIB, MEIS1, YWHAZ, CDKN2C,
DHRS3, APOLD1, ZBTB38, NCOA7, PGF, KLF12, NR4A1, CNTRL, LPAR1, DNAJB6, CENPCP1, RACGAP1, TCF7L2, HMGN4, POPDC1, TOP2A, RRM2, ARHGEF3, ALCAM, FKBP5, POLR2D, KLF9, ZNF267, E2F2
